Organism: Homo sapiens
Source: miEAA, NPInter mature

microRNAs (1):
- hsa-miR-130a-3p

microRNA set: hsa circ 0089378
